Phenotype: resistance to chemicals: decreased (bleomycin A2)
Species: Saccharomyces cerevisiae S288C
Database: Saccharomyces Genome Database phenotype annotations
Parent terms: is a resistance to chemicals: decreased

Genes whose perturbation gives this phenotype (32):
- SNF5 (Snf5p): null, classical genetics PMID:16024655
- PEF1 (Pef1p): null, homozygous diploid, systematic mutation set PMID:24360837
- TRK1 (Trk1p): null, homozygous diploid, systematic mutation set PMID:24360837
- PEP12 (SNAP receptor PEP12): null, homozygous diploid, systematic mutation set PMID:24360837
- ALG5 (dolichyl-phosphate beta-glucosyltransferase): null, heterozygous diploid, systematic mutation set PMID:24360837
- ROT2 (glucan 1,3-alpha-glucosidase ROT2): null, homozygous diploid, systematic mutation set PMID:24360837
- SRO7 (Rab GTPase-binding protein SRO7): null, homozygous diploid, systematic mutation set PMID:24360837
- HAL5 (protein kinase HAL5): null, homozygous diploid, systematic mutation set PMID:24360837
- PIN4 (Pin4p): null, classical genetics PMID:17636027
- VPS24 (ESCRT-III subunit protein VPS24): null, homozygous diploid, systematic mutation set PMID:24360837
- RNR4 (ribonucleotide-diphosphate reductase subunit RNR4): unspecified, classical genetics PMID:11585367
- QDR3 (Qdr3p): null, classical genetics PMID:15649438
- PMP3 (Pmp3p): null, homozygous diploid, systematic mutation set PMID:24360837
- APM1 (Apm1p): null, homozygous diploid, systematic mutation set PMID:24360837
- UBP3 (mRNA-binding ubiquitin-specific protease UBP3): unspecified, classical genetics PMID:1710619; null, classical genetics PMID:16997324; reduction of function, classical genetics PMID:16997324
- SNF2 (SWI/SNF catalytic subunit SNF2): null, classical genetics PMID:16024655
- INP53 (phosphatidylinositol-3-/phosphoinositide 5-phosphatase INP53): null, homozygous diploid, systematic mutation set PMID:24360837
- YPT7 (Rab family GTPase YPT7): null, homozygous diploid, systematic mutation set PMID:24360837
- RAD55 (putative DNA-dependent ATPase RAD55): null, homozygous diploid, systematic mutation set PMID:24360837
- VPS27 (ESCRT-0 subunit protein VPS27): null, homozygous diploid, systematic mutation set PMID:24360837
- APL2 (Apl2p): null, homozygous diploid, systematic mutation set PMID:24360837
- MLP1 (Mlp1p): null, classical genetics PMID:12490156
- QDR2 (cation transporter): null, classical genetics PMID:15649438
- SPT10 (Spt10p): null, classical genetics, sensitivity; 10-fold increase PMID:17078097
- CTF18 (Ctf18p): null, classical genetics PMID:17636027
- VPS74 (Vps74p): null, homozygous diploid, systematic mutation set PMID:24360837
- RAD52 (recombinase RAD52): null, classical genetics PMID:16024655; null, classical genetics PMID:17636027
- GGA2 (phosphatidylinositol 4-phosphate-binding protein): null, homozygous diploid, systematic mutation set PMID:24360837
- RTS1 (protein phosphatase 2A regulatory subunit RTS1): null, classical genetics, sensitivity further increased when combined with a rad51 null PMID:31781172
- MEC1 (protein kinase MEC1): null, classical genetics PMID:17636027
- RPN10 (proteasome regulatory particle base subunit RPN10): null, classical genetics PMID:15610744
- VPS13 (membrane morphogenesis protein VPS13): null, homozygous diploid, systematic mutation set PMID:24360837
